Organism: Rattus norvegicus
Source: Rat Genome Database disease ontology annotations
Evidence codes: IEP expression pattern; ISO sequence orthology; ISS sequence or structural similarity

Genes annotated directly (13):
- Shh (sonic hedgehog signaling molecule): IEP PMID:12632369
- Myh14 (myosin heavy chain 14): ISO from ClinVar
- Trap1 (TNF receptor-associated protein 1): ISO from ClinVar PMID:25741868
- Fn1 (fibronectin 1): IEP PMID:14986037
- Gli3 (GLI family zinc finger 3): ISO PMID:11172440
- Pcsk5 (proprotein convertase subtilisin/kexin type 5): ISO from CTD PMID:18519639; ISO PMID:18519639; ISS from MouseDO
- Tubb4a (tubulin, beta 4A class IVa): ISO from ClinVar PMID:25741868
- Gli2 (GLI family zinc finger 2): ISO PMID:11172440
- Hoxd13 (homeo box D13): ISO from CTD PMID:19006232
- Shank1 (SH3 and multiple ankyrin repeat domains 1): ISO from ClinVar
- Foxf1 (forkhead box F1): ISO from ClinVar PMID:2629409
- Cdh23 (cadherin-related 23): ISO from ClinVar PMID:28492532
- Loxhd1 (lipoxygenase homology PLAT domains 1): ISO from ClinVar PMID:24033266

Genes annotated directly: ISS from MouseDO (5):
Cplane2, Dync2h1, Ift172, Qsox1, Tbc1d32

Further genes annotated to more specific terms (5):
Baz1a, Fancb, Pten, Sall1, Zic3

Disease: VACTERL association
A syndrome that is characterized by the presence of at least three of the following: vertebral defects, anal atresia, cardiac defects, tracheo-esophageal fistula, renal anomalies, and limb abnormalities.
Identifier: DOID:14679
Synonyms: VACTEL association; VACTERL/VATER association; VACTERL Syndrome; VATER Association; Vertebral Anal Tracheoesophageal Esophageal Radial anomalies; vertebral defects, anal atresia, tracheoesophageal fistula with esophageal atresia, and radial dysplasia
Parent terms: is a imperforate anus; is a congenital heart disease; is a syndrome; is a Congenital Limb Deformities; is a Tracheoesophageal Fistula
Child terms with annotated genes: X-linked VACTERL association (5)
